# PMC7402324 F6

Organism: Homo sapiens
Source: Enrichr library PFOCR Pathways 2023
Set type: genes read from a pathway figure of a published paper
Resource: https://pfocr.wikipathways.org/

Genes (9):
- TNKS (tankyrase)
- LRP5 (LDL receptor related protein 5)
- LRP6 (LDL receptor related protein 6)
- WNT2 (Wnt family member 2)
- GSK3B (glycogen synthase kinase 3 beta)
- BCL9 (BCL9 transcription coactivator)
- INA (internexin neuronal intermediate filament protein alpha)
- DKK1 (dickkopf Wnt signaling pathway inhibitor 1)
- WIF1 (Wnt inhibitory factor 1)

Study: PMC7402324
